# PPARA

Organism: Homo sapiens
Source: Harmonizome dataset Pathway Commons Protein-Protein Interactions
Set type: interacting protein
Association: protein-protein associations from low-throughput or high-throughput protein-protein interaction data
Measurement: association by data aggregation

peroxisome proliferator-activated receptor alpha. Peroxisome proliferators include hypolipidemic drugs, herbicides, leukotriene antagonists, and plasticizers; this term arises because they induce an increase in the size and number of peroxisomes. Peroxisomes are subcellular organelles found in plants and animals that contain enzymes for respiration and for cholesterol and lipid metabolism. The action of peroxisome proliferators is thought to be mediated via specific receptors, called PPARs, which belong to the steroid hormone receptor superfamily. PPARs affect the expression of target genes involved in cell proliferation, cell differentiation and in immune and inflammation responses. Three closely related subtypes (alpha, beta/delta, and gamma) have been identified. This gene encodes the subtype PPAR-alpha, which is a nuclear transcription factor. Multiple alternatively spliced transcript variants have been described for this gene, although the full-length nature of only two has been determined. [provided by RefSeq, Jul 2008] (NCBI Entrez Gene Database, 5465)

Genes (52):
UBE2I, MED1, PPARGC1A, GADD45A, PRKCA, SRC, GADD45B, FOXA3, NRBF2, PPARGC1B, HSP90AA1, DUT, GET1, NCOA1, PRMT1, AKAP13, FABP1, EP300, RXRA, MECR, PRMT2, HELZ2, NCOR2, STAC3, NCOA3,
ABCC9, PRMT8, NCOR1, TNP1, CEP350, SIRT1, POU1F1, MAPK1, PRKCB, GADD45G, CREBBP, NCOA6, CHD9, CDK3, PRKCD, LAMTOR5, MAPK3, RELA, NR1H3, MED24, NRIP1, RXRG, SUMO1, TGS1, LPIN1,
DAP3, AIP

Link: http://www.ncbi.nlm.nih.gov/gene/5465
